Organism: Mus musculus
Source: Gene Ontology annotations
Aspect: cellular component
Evidence codes: IBA biological aspect of ancestor; IDA direct assay; IEA electronic annotation; NAS non-traceable author statement

Genes annotated directly (16):
- Smarcd3 (SWI/SNF related BAF chromatin remodeling complex subunit D3): part of, IDA PMID:17640523; NAS PMID:17920018; IDA PMID:23785148; IEA
- Smarcc1 (SWI/SNF related BAF chromatin remodeling complex subunit C1): part of, IDA PMID:17640523; NAS PMID:17920018; IDA PMID:23785148; IBA; 1 more
- Arid1a (AT-rich interaction domain 1A): part of, IDA PMID:17640523; NAS PMID:17920018; IBA; IEA
- Smarcb1 (SWI/SNF related BAF chromatin remodeling complex subunit B1): part of, IDA PMID:17640523; NAS PMID:17920018; IBA
- Arid1b (AT-rich interaction domain 1B): part of, IDA PMID:23785148; IBA; IEA
- Smarcd2 (SWI/SNF related BAF chromatin remodeling complex subunit D2): part of, IEA
- Smarcc2 (SWI/SNF related BAF chromatin remodeling complex subunit C2): part of, IDA PMID:17640523; NAS PMID:17920018; IDA PMID:23785148; IBA; 1 more
- Smarca2 (SWI/SNF related BAF chromatin remodeling complex subunit ATPase 2): part of, IDA PMID:17640523; NAS PMID:17920018; IDA PMID:23785148; IEA
- Smarce1 (SWI/SNF related BAF chromatin remodeling complex subunit E1): part of, IDA PMID:17640523; NAS PMID:17920018
- Dpf1 (double PHD fingers 1): part of, IDA PMID:17640523; NAS PMID:17920018; IDA PMID:23785148; IBA
- Actb (actin, beta): part of, NAS PMID:17920018
- Smarca4 (SWI/SNF related, matrix associated, actin dependent regulator of chromatin, subfamily a, member 4): part of, IDA PMID:17640523; NAS PMID:17920018; IDA PMID:23785148; IEA
- Dpf3 (double PHD fingers 3): part of, IDA PMID:17640523; NAS PMID:17920018; IDA PMID:23785148
- Actl6b (actin-like 6B): part of, IDA PMID:17640523; NAS PMID:17920018; IDA PMID:23785148
- Ss18l1: part of, IDA (part of neuron) PMID:23785148
- Smarcd1 (SWI/SNF related BAF chromatin remodeling complex subunit D1): part of, IDA PMID:17640523; NAS PMID:17920018; IEA

GO term: nBAF complex
A SWI/SNF-type complex that is found in post-mitotic neurons, and in human contains actin and proteins encoded by the ARID1A/BAF250A or ARID1B/BAF250B, SMARCD1/BAF60A, SMARCD3/BAF60C, SMARCA2/BRM/BAF190B, SMARCA4/BRG1/BAF190A, SMARCB1/BAF47, SMARCC1/BAF155, SMARCE1/BAF57, SMARCC2/BAF170, DPF1/BAF45B, DPF3/BAF45C, ACTL6B/BAF53B genes. The nBAF complex along with CREST plays a role regulating the activity of genes essential for dendrite growth.
Identifier: GO:0071565
Parent terms: is a SWI/SNF superfamily-type complex
